galactose 1-dehydrogenase (NADP+) activity
Gallus gallus, Gene Ontology annotations

Catalysis of the reaction: D-galactose + NADP+ = D-galactonolactone + NADPH.

Identifier: GO:0047910
Parent terms: is a oxidoreductase activity, acting on the CH-OH group of donors, NAD or NADP as acceptor
Aspect: molecular function
Evidence codes: IEA electronic annotation

Genes annotated directly (1):
- DHDH (dihydrodiol dehydrogenase): enables, IEA
